Organism: Danio rerio
Source: Gene Ontology annotations
Aspect: biological process
Evidence codes: IBA biological aspect of ancestor

Genes annotated directly: involved in, IBA (4):
ccsapa, nat9, tpra, tprb

GO term: regulation of mitotic spindle assembly
Any process that modulates the frequency, rate or extent of mitotic spindle assembly.
Identifier: GO:1901673
Synonyms: regulation of spindle assembly involved in mitosis
Parent terms: is a regulation of mitotic spindle organization; is a regulation of spindle assembly
Regulates: regulates mitotic spindle assembly
